GO term: histone H4K16 deacetylase activity, NAD-dependent
Species: Aspergillus nidulans FGSC A4
Database: Gene Ontology annotations
Description: Catalysis of the reaction: histone H4 N6-acetyl-L-lysine (position 16) + NAD+ + H2O = histone H4 L-lysine (position 16) + 2''-O-acetyl-ADP-D-ribose + nicotinamide. This reaction transfers an acetyl group attached to a lysine residue in H4K16 to NAD, producing nicotinamide.
Identifier: GO:0046970
Synonyms: NAD-dependent histone deacetylase activity (H4-K16 specific); NAD-dependent histone H4-K16 deacetylase activity; NAD-dependent histone H4K16 deacetylase activity
Parent terms: is a histone deacetylase activity, NAD-dependent; is a histone H4K deacetylase activity
Aspect: molecular function
Evidence codes: IBA biological aspect of ancestor; IEA electronic annotation; IMP mutant phenotype

Genes annotated directly (1):
- AN10449: enables, IMP PMID:22801369; IBA; IEA
